Pathway: Sulindac Action Pathway
Species: Mus musculus
Database: PathWhiz, Enrichment Map gene sets
Identifier: PW000136
Note: members projected from human orthologs

Genes (28):
- Akr1c18 (aldo-keto reductase family 1, member C18)
- Alox12 (arachidonate 12-lipoxygenase)
- Alox12b (arachidonate 12-lipoxygenase, 12R type)
- Alox15 (arachidonate 15-lipoxygenase)
- Alox5 (arachidonate 5-lipoxygenase)
- Alox8 (arachidonate 8-lipoxygenase)
- Cbr1 (carbonyl reductase 1)
- Cyp2b10 (cytochrome P450, family 2, subfamily b, polypeptide 10)
- Cyp2c65 (cytochrome P450, family 2, subfamily c, polypeptide 65)
- Cyp2e1 (cytochrome P450, family 2, subfamily e, polypeptide 1)
- Cyp2j6 (cytochrome P450, family 2, subfamily j, polypeptide 6)
- Cyp2u1 (cytochrome P450, family 2, subfamily u, polypeptide 1)
- Cyp4a32 (cytochrome P450, family 4, subfamily a, polypeptide 32)
- Cyp4f15 (cytochrome P450, family 4, subfamily f, polypeptide 15)
- Cyp4f17 (cytochrome P450, family 4, subfamily f, polypeptide 17)
- Cyp4f18 (cytochrome P450, family 4, subfamily f, polypeptide 18)
- Ephx2 (epoxide hydrolase 2, cytoplasmic)
- Ggt1 (gamma-glutamyltransferase 1)
- Gpx1 (glutathione peroxidase 1)
- Lta4h (leukotriene A4 hydrolase)
- Ltc4s (leukotriene C4 synthase)
- Prxl2b (peroxiredoxin like 2B)
- Ptgds (prostaglandin D2 synthase (brain))
- Ptges (prostaglandin E synthase)
- Ptgis (prostaglandin I2 (prostacyclin) synthase)
- Ptgs1 (prostaglandin-endoperoxide synthase 1)
- Ptgs2 (prostaglandin-endoperoxide synthase 2)
- Tbxas1 (thromboxane A synthase 1, platelet)
